# subapical part of cell

Organism: Rattus norvegicus
Source: Gene Ontology annotations
Aspect: cellular component
Evidence codes: IEA electronic annotation; ISO sequence orthology

The region of a polarized cell that is just below the apical region. For example, in a polarized epithelial cell, the apical region has an exposed surface and lies opposite to the basal lamina that separates the epithelium from other tissue so the subapical region is further from the exposed surface and closer to the basal lamina.

Genes annotated directly (3):
- Crocc (ciliary rootlet coiled-coil, rootletin): located in, IEA; ISO
- Akap9 (A-kinase anchoring protein 9): located in, ISO
- Bbln (bublin coiled coil protein): located in, ISO

Identifier: GO:0120219
Synonyms: subapical region of cell
Parent terms: is a cellular anatomical structure
